Term: ICD10:E26
Species: Homo sapiens
Database: DISEASES (Jensen lab), knowledge channel; confidence from 1 to 5

Genes annotated directly: confidence 5, MedlinePlus (7):
- APC (APC regulator of Wnt signaling pathway)
- ARMC5 (armadillo repeat containing 5)
- FH (fumarate hydratase)
- GNAS (GNAS complex locus)
- MC2R (melanocortin 2 receptor)
- MEN1 (menin 1)
- PDE11A (phosphodiesterase 11A)
